# ferric-chelate reductase (NADPH) activity

Organism: Saccharomyces cerevisiae S288C
Source: Gene Ontology annotations
Aspect: molecular function
Evidence codes: EXP inferred from experiment; IEA electronic annotation

Catalysis of the reaction: 2 a Fe(II)-siderophore + NADP+ + H+ = 2 a Fe(III)-siderophore + NADPH.

Genes annotated directly (1):
- FRE1 (ferric/cupric-chelate reductase): enables, EXP PMID:11120744; EXP PMID:1431884; EXP PMID:15288128; EXP PMID:8662826; 2 more

Genes annotated directly: enables, IEA (6):
FRE4, FRE7, FRE5, FRE6, FRE3, FRE2

Identifier: GO:0052851
Synonyms: ferric reductase, NADPH-dependent activity
Parent terms: is a ferric-chelate reductase activity
